# purine ribonucleotide metabolic process

Organism: Homo sapiens
Source: Harmonizome dataset GO Biological Process Annotations 2025
Set type: biological process
Association: gene-biological process associations from curated gene annotations
Measurement: association by literature curation

The chemical reactions and pathways involving a purine ribonucleotide, a compound consisting of ribonucleoside (a purine base linked to a ribose sugar) esterified with a phosphate group at either the 3' or 5'-hydroxyl group of the sugar. (Gene Ontology, GO_0009150)

Genes (59):
ABCC6, ABHD14B, ADSS1, ADSS2, AK3, AK4, AMPD1, AMPD2, AMPD3, ATP1A2, ATP1B1, BAD, BPNT1, CLPX, CTNS, EFL1, ENPP1, ENPP3, ENTPD7, EPHA2, FIGNL1, GIMAP7, GMPR2, GNAI3, GTPBP1,
HINT1, HPRT1, HSPA1A, HSPA1B, HSPA8, LRRK2, MED12, MFN1, MYH3, MYH4, MYH6, MYH7, MYH8, NADK, NT5C2, NT5E, OLA1, PDE9A, PTHLH, PTRH2, RAB23, RAN, RHOQ, SULT1A1, SULT1A2,
SULT1A3, SULT1B1, SULT1C3, SULT1C4, SULT1E1, SULT2A1, SULT2B1, TPST1, TPST2

Link: http://amigo.geneontology.org/amigo/term/GO:0009150
